# parahippocampal gyrus, right, lateral bank of gyrus

Organism: Homo sapiens
Source: Harmonizome dataset Allen Brain Atlas Adult Human Brain Tissue Gene Expression Profiles
Set type: tissue
Association: gene-tissue associations by differential expression of gene across tissues
Measurement: gene expression by microarray

High expression (445):
RSL1D1, CXCL1, HSF2BP, PITPNM3, ZNF575, AARD, LSP1, TGFBI, CNTN5, C12orf42, ASIP, HIF3A, CCN2, PPP1R26, EAF2, EXD1, RUBCN, NACC1, TPPP, SPINK2, ARRB1, ALDH1A2, MYRIP, AOX1, RPTOR,
BARD1, ACVR1B, XPO7, C9orf152, LCE5A, TYW5, XYLT1, FAM168A, PCDH1, NMNAT1, CNTNAP3, SORCS3, SDHAF4, BAIAP2-DT, CELF3, TRPC6, UBQLNL, ALOX12P2, ANP32CP, FAM220A, ZC3H7B, CCIN, GRB14, R3HDM2, CFHR4,
ANKDD1A, PFDN6, STAU1, IQCF3, SFXN5, CLSPN, VHL, BRINP3, CEP83, CHRNA1, RAD18, ACVR2A, PRPH2, ARHGAP33, ACADL, C1QTNF9B, INCENP, LOC399815, CCN4, MSL3B, EEIG2, RSPH10B, KLF8, NEU3, PARVB,
TSPYL3, CCNB2, ERLEC1P1, AUNIP, TLK1, PBX2, VWA2, SMURF1, HMGB3, C4orf50, GRIK3, OLFML2B, TOPBP1, CSPG5, HTR1A, LARGE2, CPLX3, CHST9, GLYR1, SPTBN1, PCDHGA9, DNAJC11, CDC42BPB, VWC2L, PID1,
PCDHB11, IL17D, NEURL1B, NLGN2, NCOA2, NTRK2, OSBPL10, CDK5R1, ADGRG2, AP2B1, AKAP7, USP17L8, TRPC1, DCBLD1, TENM3, DENND1A, OXCT1, ARFGAP1, DNAJC28, CAPN12, GGN, KCNQ2, RABGAP1, STARD13, DEAF1,
STX7, WDR5, PPP2R5C, PIP4K2B, PPP1R9B, USP46, ZNF391, RAB27B, YLPM1, VPS37C, TMEM150C, RXRA, PNMA8A, MNT, KCNB2, PTTG1, ADCY5, GNAQ, SYNGAP1, TTC3, METTL16, ADAMTSL3, FLRT1, RS1, SLC6A20,
AP1M2, MAP2, RAPGEF4, MARK4, XKR4, ZNF780B, SYN1, PRINS, RNF11, SCML2, RPP30, GRXCR2, TMEM200A, SNORD81, PTTG2, YWHAE, HMGB3P6, FAM95B1, GPRASP3, LRP1B, RGMA, ADGRV1, WNT16, ATOH7, FREM2,
C1orf21, GPD2, AZIN1, NTSR1, CCL4, CTNND2, CNTNAP5, ZNF883, USP12, ARHGAP11B, SHANK2, GPR27, PCDH11X, RALBP1, SLC16A2, AGPAT1, C2orf69, PCDH11Y, SCN3B, TMEM8B, SUPT3H, DLG4, PPM1L, GRM5, IQCJ,
MTSS2, TLN2, LINC00239, PHF21B, B3GALT2, FBXO41, DBT, EMX2, TPO, DUSP18, C1orf52, LINC01551, FILIP1, RNASEH1, PTTG3P, TECPR2, DPYSL4, S100Z, CNTNAP3P2, KRT17, TNR, HMGB3P27, PDYN, OSTN, NKAIN2,
MTA3, KRT16P2, DLGAP4, PCSK5, IGFBP3, HS2ST1, NOCT, NUTM2E, NCAM1-AS1, PABPC4, TENM4, CRCP, OXGR1, C3orf70, FLJ21408, H2BC4, CXCL11, DLG2, HMGA1, CEP57L1, MYO16, ZNF736, MIR9-2HG, RAD50, KIAA1671,
TMEM244, PLIN5, IDS, ATP9A, PSG3, CYP2C18, UBAP2L, SLC35E1, CHD3, FOXK2, PTPRN2, CHMP1A, ADRA2A, DCC, LYRM9, PACRGL, CLIC6, TRAPPC6B, PAPLN, PIK3R2, ERO1B, CEP170B, CFAP418, LPAL2, ASTN1,
GMFB, PDIA6, TMOD2, HS6ST3, ANPEP, TAF15, AGAP2, DOCK4, CPNE7, CST2, ZRANB3, SDK2, TTL, KCNK2, LMBRD2, SIK2, PRND, LRP8, BRD3, SYN2, JCAD, CNTN1, TEKT2, MFHAS1, NF1,
HOMER2, KCNG1, COBL, NOVA2, PRDM15, HMGB3P1, GOPC, MAPK1, GNB4, EPCIP, GRM8, RMI2, SLIT1, HDGFL3, YWHAB, BIRC3, IP6K1, CDK5RAP2, MOCS3, ZCWPW2, GDPGP1, SLC15A2, SLC1A2, CLDN4, ADD2,
PNPLA8, POMK, LIPH, GRIN2B, TCF20, PRKCG, NLGN4Y, BTBD9, TPRXL, JAZF1, SEMA3D, C8orf48, TNFRSF11A, CARM1, UST, LOC100288929, RARRES1, BNIP3, SCML4, LANCL2, YWHAEP5, RFC5, CA13, FAM171B, KCNJ9,
AP3S1, CLIP3, FEM1B, ZNF71, TTPAL, NTNG1, ILDR2, TTR, CFAP276, FBXL17, UBR7, BFSP1, F2RL1, NIT2, PCOLCE2, OTOGL, SNAP91, MGC2889, VASH1, GPR153, RAB3B, ALDH7A1, DMXL2, TNIK, ACBD7,
IFNAR1, PRKN, CALHM6, GABRA5, MAFG, LRRTM1, TPTE2P3, LRRTM2, GNPTAB, DHDH, OPHN1, CIB3, GPC2, HINT3, NPFFR1, LIMD2, FAM20B, CACNA1E, BBS5, PLPPR5, TTC29, MGAT3, EFR3B, HS3ST4, MTHFD1,
TBC1D24, RIPOR1, KLHL42, IPO7, GRK3, RANBP3L, LRRC57, GRM2, PRKCA, MERTK, PLPPR4, TMEM108, SLC44A5, NNT, SEPTIN3, EXO1, PALM2AKAP2, SULF1, POMZP3, LINC02907, KPNA4, CYP21A2, PCNX1, PMS2P1, SULT4A1,
UTS2R, LIN54, GPR88, FAM110C, C3orf52, ARNT2, NADK2, MKI67, ZNF84, LOC728637, ALDH6A1, LSM11, B3GAT1, GRIA1, CFD, SMARCD1, ANKRD13C, EPHA6, IZUMO4, LONP2

Low expression (711):
FSAF1, KMT5C, RCC1L, MFAP3, OXA1L, TMED4, PIM3, ONECUT2, FANCE, RGS19, JAGN1, PRIMPOL, MAP2K3, RASSF1, NAP1L4, SLC27A3, ORAI3, TMCO6, RGS3, PRIM2, PEPD, TMEM174, CIAO3, ARAF, KASH5,
SNX33, PAQR5, IL23A, RELT, PHF1, KTI12, METTL17, BUD23, ADORA2A, SLC66A1, ZSCAN20, NUBP1, AGPAT2, COPZ1, SNX15, NXT1, NOTCH3, ZC3HC1, CNPPD1, AVPI1, CLP1, DDIT3, ERG28, RAD51, SLX9P1,
MRPS2, ALG11, PCBP3, DUS3L, HYAL2, SNRNP48, GCK, SLC71A2, EP400P1, PRKAB1, TPRA1, PCNA, TMEM101, TGM2, RHOT2, YIPF2, PXDC1, SRPRB, RERGL, GGT2P, UPB1, ZFPL1, YIPF5, TMEM138, SULT2B1,
FKBP2, GADD45B, IFNAR2, DRAM2, SDF2, PNPLA2, TLR9, SDF4, RFNG, SLC25A39, KIF2C, SNHG7, EPB41, ARRDC1-AS1, RPA1, MYCBP, LMAN2, STIP1, TMEM80, ARHGEF1, METTL3, TTC31, RIC8B, XPC, ZNF581,
SERTAD3, DOHH, NUP210, SYNGR2, TSPAN9, CDIPT, ZNF747, CHMP4C, ASPSCR1, DENND1B, TIMM23, IFNLR1, THEM6, AAAS, SSR2, GRWD1, SLC16A13, ZCCHC9, C11orf52, SOAT1, MRPL38, IGF2BP1, AEN, SLC29A2, MKRN2,
RGL2, ABT1, SCNM1, GALT, HIGD2A, RNLS, BTF3, AMDHD1, TRIM47, JPH2, CNN2, LYSET, CTU2, ABHD14B, B4GALT7, GALNT13, ZNF2, ZNF879, TMEM11, HMBS, RCN3, CPT2, COL6A2, GSDMD, P3H1,
IFI6, TMEM217, RNF185, METAP2, USPL1, AOC3, FICD, IL11RA, TAP1, GFOD3P, CDK2AP2, FAM3A, GALE, MANF, AURKA, MYL9, PSMB11, MPDU1, PLCD4, DOLPP1, SRA1, F8A1, ONECUT3, GBP1, ADPRS,
REPIN1, USP39, TCN1, FOXL1, RBCK1, AQP6, TARBP2, HAS3, UTP11, PIP4P1, DUS2, CCDC12, POLL, CCNJL, DPP7, GCC1, SEC14L4, ATRAID, CTNNBL1, ABCD4, THAP7-AS1, SEC31A, NUP188, HINT2, AMELY,
OGFOD2, UBE2J2, CHD4, RBM23, DHRS4, HECTD1, TAPBPL, ADGRD2, CRADD, TMEM45A, WDR36, KCNJ14, MRPS34, PPP4C, RCE1, L3MBTL2, LYPLA2, SLC22A17, TXNDC12, C19orf48P, CD320, CITED4, SERHL, NBEAL2, FXR2,
TMEM60, SPG21, CORO7, SFXN4, RABGGTB, FAM90A12, YTHDC1, PSMC2, VCL, SESN2, P2RX4, TUBD1, FES, ITGB5, PCIF1, ASCC2, PKN1, STT3A, SLC2A11, CRIPTO3, TMEM184C, DRICH1, CDK4, UBTD1, HERPUD1,
ISCU, COPS6, BTF3P11, SEC61A1, AK2, HYAL1, YJU2B, SLC26A6, ZNF222, IMP3, DIABLO, DOLK, SPAG8, CPS1, IFIT5, PLP2, SMARCD2, KLF11, SEL1L, ELMO3, ANO7, SPNS1, FUNDC2, PRICKLE3, LTBR,
NCSTN, RNH1, DNMT1, KRTAP10-1, GGT5, SNAPIN, MANBA, UFSP2, RNPEPL1, TAGLN, COXFA4L2, PAFAH2, RBAK, TALDO1, CCS, ZFC3H1, DICER1, HELQ, BRAT1, PARN, PARS2, HPSE, B3GALT4, TMBIM4, PNMA6A,
GHDC, ELP3, ALG9, TAS2R41, FLYWCH1, CENPVL1, PI4KB, ADORA2A-AS1, ITIH3, NOP53, SPAG7, ORM1, TMEM222, INHBE, LOC100128288, BAG5, ZNF20, COPE, FOXM1, ITPR3, YIPF6, GINS4, MAP3K11, PLEKHF1, CLIC1,
GDI2, TP53TG3, PITHD1, ZSCAN25, LINC01530, SUOX, SKIC8, MGST2, TRPC4AP, AUP1, COX4I2, PRCP, SLC2A1, TEKT4P2, PAGR1, TGM1, TBCCD1, FRAT1, LOC90246, HNF1A, ERRFI1, LOC100288570, PEF1, FLII, GDPD3,
POLA2, TTI2, CMYA5, PTCD1, TOE1, RADIL, PSAP, FADD, GGA1, GIMAP8, STC2, RBPMS, SCAMP2, RWDD4, SLC4A2, CNBP, PGS1, BUD31, LIPE, THADA, TOM1, SCAMP4, CNOT10, RRAD, SHMT2,
PYCR2, INHBA, NSG1, CORO1B, HPS4, PIGB, GTF3C3, EPRS1, INTS6, TTLL9, RANGRF, MKS1, SDHAF2, TELO2, PMPCB, GLIDR, CEP44, PSMA2, VARS1, GSDME, PEBP4, PSMG4, FGFBP2, PREB, FAM13A-AS1,
CPSF3, ARID2, AKR1B1, VPS11, ELOF1, NR1H2, LSR, TMEM87A, GAA, PIGH, ZNF584, MYO1C, PCBP1, OR6C76, NUP98, RBX1, ACSS2, VDAC3, TMEM134, TRMT2A, ASMT, EHMT1, SHARPIN, SMTN, KXD1,
G6PC3, OR6K2, UBE2L6, HOXD8, MXRA7, CLUH, EIF3I, CLCN7, PIK3R3, NXNL1, VPS72, FKTN, LCA5, RABGGTA, TMEM41B, IRF3, RNF113A, ADCY4, EVA1C, NCAPD3, FRA10AC1, MMS22L, PRMT1, KIF4A, CNNM3,
URB2, IHH, STN1, DPAGT1, SESTD1, TRAPPC4, EIF1, PRRC1, GALK1, ZNF281, NCOA3, KDF1, TRMT61A, RALY, ENG, METTL25B, PPP1R3B, NKAPD1, SPART, SPATA20, SIRT6, TIE1, PIP, ZNF57, ITPRIP,
ELMOD2, LRR1, MKNK2, CRIPTO, ZSCAN21, THTPA, RPS6KA5, RND2, ZSWIM8, LOC100130700, RER1, GRHPR, SLC38A10, ZBTB39, RFLNA, KBTBD3, P3H4, MTMR11, GIMAP6, CYSLTR2, SLC25A1, TMED1, SEC13, PRPSAP2, PIGY,
MED22, SYS1, NLRP2, INSIG1, TYK2, FZD6, GJB5, SLAIN2, USP29, IZUMO2, ATG4D, PLPP1, HDAC11, BAALC-AS2, ADGRF2P, EXOC2, SSNA1, CUTC, MTHFSD, RTCB, GIPC1, CCDC174, ACYP1, MAB21L2, PSMD9,
HIBADH, HLA-B, PLA2G6, CNOT3, OXSM, TP53INP1, FLNB, SOCS3, LZTS2, ZNF75D, NSMCE4A, FTSJ1, BSCL2, TPRKB, DCBLD2, UNC119, PLA2G3, NUP62, TSHB, NOTCH4, RILP, LOC100130357, DPM3, CLN3, TMX2,
TRMT112P6, CRYL1, TNPO1, ARMC8, NPCDR1, PLAT, PSMB9, ATF6B, TFEB, SYVN1, ALDH18A1, NRM, SNHG17, NADK, ARPC1A, NPPC, LYPLA2P1, THSD4, KAT7, SLC43A3, MIDEAS, ABHD12, SLC38A5, ST3GAL4, TM4SF1,
ZC3H12D, CNGA3, CNPY2, SPOCD1, TMEM39A, GZF1, TNFRSF19, ATP6V0A2, ALS2CL, CFC1, ELOVL1, SRARP, ORAI1, CYB561D2, FGL1, CTBP1, NRN1L, MTMR14, ORM2, PIDD1, CHRNE, USP30, CATSPER3, ASNSD1, ECI1,
POLR1H, NFKBIA, WDR46, HNRNPF, ITGB3BP, SECTM1, LOC100129781, ECSCR, SMC3, OR2AG2, FRAT2, AURKAIP1, PNKD, NCAPG, HAUS8, SYT2, CDKN2A-AS1, PIGV, CLDN5, SART3, TAF1C, DDX43, PQBP1, SLC38A2, PFN1,
RBM38, AAR2, GLA, TMEM109, DHX16, NPAT, KEAP1, GPR108, GNLY, WNT2B, USP53, SPNS3, LATS2, AKR1A1, SLC1A7, BRI3, DEXI, CCM2L, TMED3, ABCF3, KCNH6, GPER1, ACTA2, RMDN3, DNAJB11,
ZNF576, AIP, PDE6H, GBP2, MLYCD, SLC15A4, SFT2D1, SLC24A5, IST1, TMOD4, LPXN, POLR2B, SRRT, DHODH, FNTB, CD151, SEC22B, NUDT5, SLC16A11, ETHE1, SCRN2, DNASE1L2, SLC25A28, LOC407835, PSEN2,
CTTN, SNRK, TSPAN8, LOC100268168, INTS9, MOV10, CGRRF1, BCL10, CCDC126, TSC22D3, SNRPC, ABCA7, SLC39A13, RACK1, CLCA1, RSU1, PALD1, SNHG11, MVP, NT5C, MTFR1L, ABHD16A, HAR1A, ZBTB7B, SNIP1,
NCAPH, BORCS6, MRPL32, LOC729859, SH2D6, MIF4GD, GAL3ST3, PABPC4L, OR13A1, PDE6D, PTH1R
